Pulmonary Hypertension
Homo sapiens, miEAA, HMDD precursor

microRNAs (44):
hsa-let-7b, hsa-let-7c, hsa-let-7g, hsa-mir-1246, hsa-mir-1307, hsa-mir-130a, hsa-mir-130b, hsa-mir-143, hsa-mir-145, hsa-mir-146a, hsa-mir-17, hsa-mir-185, hsa-mir-18a, hsa-mir-191, hsa-mir-199a-2, hsa-mir-199b, hsa-mir-19a, hsa-mir-19b-1, hsa-mir-204, hsa-mir-206, hsa-mir-20a, hsa-mir-21, hsa-mir-210, hsa-mir-22, hsa-mir-223,
hsa-mir-23a, hsa-mir-23b, hsa-mir-25, hsa-mir-27a, hsa-mir-27b, hsa-mir-29a, hsa-mir-301a, hsa-mir-331, hsa-mir-34a, hsa-mir-371b, hsa-mir-424, hsa-mir-451a, hsa-mir-503, hsa-mir-637, hsa-mir-648, hsa-mir-8084, hsa-mir-92a-1, hsa-mir-96, hsa-mir-98
